decreased NK cell number
Rattus norvegicus, Rat Genome Database, Mammalian Phenotype annotations

reduction in the number of lymphocytes that can spontaneously kill a variety of target cells without prior antigenic activation via germline encoded activation receptors, and also regulate immune responses via cytokine release and direct contact with other cells

Identifier: MP:0008045
Synonyms: decreased natural killer cell number; reduced natural killer cell number; reduced NK cell number
Parent terms: is a decreased lymphocyte cell number; is a abnormal NK cell number

Genes whose perturbation gives this phenotype (3):
- Il15 (interleukin 15): PMID:28395334
- Il2rg (interleukin 2 receptor subunit gamma): PMID:29688994
- Rag1 (recombination activating 1): PMID:29688994
